GO term: oxidised low-density lipoprotein particle clearance
Species: Canis lupus familiaris
Database: Gene Ontology annotations
Description: The process in which an oxidised low-density lipoprotein particle is removed from the blood via receptor-mediated endocytosis and its constituent parts degraded.
Identifier: GO:0150024
Synonyms: ox-LDL particle clearance; oxidised LDL particle clearance; oxidized LDL particle clearance; oxidized low-density lipoprotein particle clearance; oxLDL particle clearance
Parent terms: is a plasma lipoprotein particle clearance
Aspect: biological process
Evidence codes: IEA electronic annotation

Genes annotated directly (1):
- CD36 (CD36 molecule): involved in, IEA
